# CTP catabolic process

Organism: Homo sapiens
Source: Gene Ontology annotations
Aspect: biological process
Evidence codes: IDA direct assay

The chemical reactions and pathways resulting in the breakdown of CTP, cytidine 5'-triphosphate.

Genes annotated directly (1):
- ENTPD7 (ectonucleoside triphosphate diphosphohydrolase 7): involved in, IDA PMID:11278936

Identifier: GO:0006254
Synonyms: CTP breakdown; CTP catabolism; CTP degradation; CTP hydrolysis
Parent terms: is a nucleoside triphosphate catabolic process; is a pyrimidine ribonucleoside triphosphate catabolic process; is a pyrimidine ribonucleotide catabolic process; is a CTP metabolic process
